GO term: ethanolamine transmembrane transporter activity
Species: Gallus gallus
Database: Gene Ontology annotations
Description: Enables the transfer of ethanolamine from one side of a membrane to the other. Ethanolamine (2-aminoethanol, monoethanolamine) is an amino alcohol that occurs widely in living organisms as a constituent of certain types of phospholipids, such as phosphatidylethanolamine.
Identifier: GO:0034228
Synonyms: 2-aminoethanol transmembrane transporter activity; ethanolamine permease activity; monoethanolamine transmembrane transporter activity
Parent terms: is a amine transmembrane transporter activity; is a alcohol transmembrane transporter activity
Aspect: molecular function
Evidence codes: IEA electronic annotation

Genes annotated directly (3):
- TATDN3 (TatD DNase domain containing 3): enables, IEA
- FLVCR2 (feline leukemia virus subgroup C cellular receptor family member 2): enables, IEA
- SLC44A1 (solute carrier family 44 (choline transporter), member 1): enables, IEA
